microRNA set: smoothened signaling pathway (GO:0007224)
Species: Mus musculus
Database: miEAA, GO Annotations indirect mature

microRNAs (156):
mmu-miR-10a-5p, mmu-miR-10b-5p, mmu-miR-1192, mmu-miR-1195, mmu-miR-1199-5p, mmu-miR-124-3p, mmu-miR-125b-5p, mmu-miR-1264-3p, mmu-miR-126a-5p, mmu-miR-129-5p, mmu-miR-133a-3p, mmu-miR-136-5p, mmu-miR-139-5p, mmu-miR-146a-5p, mmu-miR-149-5p, mmu-miR-155-5p, mmu-miR-15a-5p, mmu-miR-17-5p, mmu-miR-181a-5p, mmu-miR-181b-5p, mmu-miR-181c-5p, mmu-miR-181d-5p, mmu-miR-185-5p, mmu-miR-186-5p, mmu-miR-1896,
mmu-miR-1912-3p, mmu-miR-1930-5p, mmu-miR-1943-5p, mmu-miR-1946a, mmu-miR-1946b, mmu-miR-1948-3p, mmu-miR-1950, mmu-miR-1955-5p, mmu-miR-1958, mmu-miR-196a-5p, mmu-miR-196b-5p, mmu-miR-19b-3p, mmu-miR-1a-3p, mmu-miR-200c-3p, mmu-miR-204-5p, mmu-miR-20a-5p, mmu-miR-210-3p, mmu-miR-211-5p, mmu-miR-219a-5p, mmu-miR-223-3p, mmu-miR-23a-3p, mmu-miR-23b-3p, mmu-miR-24-3p, mmu-miR-26a-5p, mmu-miR-27a-3p,
mmu-miR-2861, mmu-miR-290a-5p, mmu-miR-291a-3p, mmu-miR-292a-5p, mmu-miR-294-5p, mmu-miR-295-5p, mmu-miR-297b-3p, mmu-miR-298-5p, mmu-miR-29b-1-5p, mmu-miR-301b-3p, mmu-miR-3059-5p, mmu-miR-3064-5p, mmu-miR-3065-5p, mmu-miR-3082-3p, mmu-miR-3082-5p, mmu-miR-3085-3p, mmu-miR-3087-3p, mmu-miR-3089-5p, mmu-miR-3090-3p, mmu-miR-30e-5p, mmu-miR-324-3p, mmu-miR-324-5p, mmu-miR-326-3p, mmu-miR-329-3p, mmu-miR-335-5p,
mmu-miR-337-3p, mmu-miR-338-3p, mmu-miR-338-5p, mmu-miR-339-5p, mmu-miR-340-5p, mmu-miR-344d-3p, mmu-miR-344e-3p, mmu-miR-344g-3p, mmu-miR-3470a, mmu-miR-3473a, mmu-miR-3473c, mmu-miR-34a-5p, mmu-miR-34c-5p, mmu-miR-362-3p, mmu-miR-363-5p, mmu-miR-369-3p, mmu-miR-370-3p, mmu-miR-374b-5p, mmu-miR-377-3p, mmu-miR-383-5p, mmu-miR-3963, mmu-miR-3971, mmu-miR-410-3p, mmu-miR-425-5p, mmu-miR-448-5p,
mmu-miR-455-3p, mmu-miR-466a-3p, mmu-miR-466d-3p, mmu-miR-466d-5p, mmu-miR-466e-3p, mmu-miR-466f-3p, mmu-miR-466h-5p, mmu-miR-466i-3p, mmu-miR-466i-5p, mmu-miR-466j, mmu-miR-466k, mmu-miR-466l-3p, mmu-miR-466l-5p, mmu-miR-466m-3p, mmu-miR-466m-5p, mmu-miR-466n-3p, mmu-miR-466n-5p, mmu-miR-466o-3p, mmu-miR-467f, mmu-miR-467g, mmu-miR-470-5p, mmu-miR-495-3p, mmu-miR-504-5p, mmu-miR-5101, mmu-miR-5113,
mmu-miR-5135, mmu-miR-546, mmu-miR-568, mmu-miR-665-3p, mmu-miR-667-3p, mmu-miR-669a-3-3p, mmu-miR-669a-3p, mmu-miR-669f-3p, mmu-miR-669m-3p, mmu-miR-669m-5p, mmu-miR-669o-3p, mmu-miR-677-5p, mmu-miR-686, mmu-miR-687, mmu-miR-690, mmu-miR-691, mmu-miR-692, mmu-miR-695, mmu-miR-702-3p, mmu-miR-703, mmu-miR-706, mmu-miR-709, mmu-miR-741-3p, mmu-miR-759, mmu-miR-7a-5p,
mmu-miR-7b-5p, mmu-miR-804, mmu-miR-876-5p, mmu-miR-882, mmu-miR-9-5p, mmu-miR-92a-3p
